Activated memory T cell, Peripheral blood
Homo sapiens, CellMarker 2.0

Papers: Single Cell Analysis of Blood Mononuclear Cells Stimulated Through Either LPS or Anti-CD3 and Anti-CD28. Frontiers in immunology 2021 (PMID 33815388)
Tissue: Peripheral blood
Condition: normal

Marker genes (2):
- CD45RO: experiment (PMID 33815388)
- CD69 (CD69 molecule): experiment (PMID 33815388)
